Organism: Mus musculus
Source: Gene Ontology annotations
Aspect: cellular component
Evidence codes: IEA electronic annotation; ISO sequence orthology

Genes annotated directly (2):
- Espl1 (extra spindle pole bodies 1, separase): part of, IEA; ISO
- Pttg1 (pituitary tumor-transforming gene 1): part of, ISO

GO term: separase-securin complex
A protein complex that includes separase (a protease which cleaves cohesin as part of chromosome separation) and securin, a protease inhibitor. Chromosome separation is inhibited until securin is degraded by the Anaphase Promoting Complex (APC).
Identifier: GO:1990520
Synonyms: Cut1-2 complex
Parent terms: is a endopeptidase complex
